amino acid binding
Rattus norvegicus, Gene Ontology annotations

Binding to an amino acid, organic acids containing one or more amino substituents.

Identifier: GO:0016597
Parent terms: is a binding
Child terms with annotated genes: glycine binding (14); glutamate binding (14); arginine binding (7); L-leucine binding (5); serine binding (4); L-DOPA binding (1); L-tyrosine binding (2)
Aspect: molecular function
Evidence codes: IDA direct assay; IEA electronic annotation; IMP mutant phenotype; IPI physical interaction; ISO sequence orthology; ISS sequence or structural similarity

Genes annotated directly (27):
- Aars1 (alanyl-tRNA synthetase 1): enables, IPI with alanine PMID:2040280
- Agxt (alanine--glyoxylate aminotransferase): enables, IDA PMID:12383475; ISO
- Ass1 (argininosuccinate synthase 1): enables, IEA; ISO
- Cad (carbamoyl-phosphate synthetase 2, aspartate transcarbamylase, and dihydroorotase): enables, IEA
- Casr (calcium-sensing receptor): enables, ISS; IEA; ISO
- Ddc (dopa decarboxylase): enables, IDA PMID:10569946
- Dpys (dihydropyrimidinase): enables, IDA PMID:8307005
- Fmo3 (flavin containing dimethylaniline monoxygenase 3): enables, IPI with PubChem_Compound:105024 PMID:17173378
- Gchfr (GTP cyclohydrolase I feedback regulator): enables, IDA PMID:11818540
- Gfpt1 (glutamine fructose-6-phosphate transaminase 1): enables, IDA PMID:10898949
- Got2 (glutamic-oxaloacetic transaminase 2): enables, IDA PMID:14522984
- Hdc (histidine decarboxylase): enables, IDA PMID:4449071; IDA PMID:5898; IDA PMID:7075603; IDA PMID:9525922
- Ido1 (indoleamine 2,3-dioxygenase 1): enables, IDA PMID:11513477
- Kars1 (lysyl-tRNA synthetase 1): enables, IDA PMID:3988754; IDA PMID:7082655; IDA PMID:7372681
- Mat1a (methionine adenosyltransferase 1A): enables, IDA PMID:10873471; IDA PMID:12888348
- Mat2a (methionine adenosyltransferase 2A): enables, IDA PMID:12029623
- Otc (ornithine transcarbamylase): enables, IMP PMID:2290837; IEA
- Prodh1 (proline dehydrogenase 1): enables, IMP PMID:8373828
- Scly (selenocysteine lyase): enables, IDA PMID:20164179
- Shmt1 (serine hydroxymethyltransferase 1): enables, IPI with L-threonine PMID:3110140; IPI with L-serine PMID:3110140; IPI with L-allothreonine PMID:3110140
- Shmt2 (serine hydroxymethyltransferase 2): enables, IPI with L-threonine PMID:3110140; IPI with L-serine PMID:3110140; IPI with L-allothreonine PMID:3110140
- Slc1a3 (solute carrier family 1 member 3): enables, ISO
- Slc6a11 (solute carrier family 6 member 11): enables, IDA PMID:1400419
- Slc6a13 (solute carrier family 6 member 13): enables, IDA PMID:1400419
- Tat (tyrosine aminotransferase): enables, IDA PMID:12717026
- Tdo2 (tryptophan 2,3-dioxygenase): enables, IDA PMID:7236232
- Th (tyrosine hydroxylase): enables, IPI with tyrosine PMID:15639226; IDA PMID:19489646; IDA PMID:20025246

Further genes annotated to more specific terms (39):
Rars1, Glra4, Slc38a9, Sesn2, Grm7, Grin2d, Cep104, Yars2, Gad1, Grin3b, Gss, Glud1, Ubr2, Gclc, Slc7a6, Grin1, Glrb, Glra1, Thnsl2, Gad2, Ubr1, Grik1, Slc1a1, Srr, Grin2c,
Glra3, Grin3a, Gnmt, Castor1, Gpr143, Grin2a, Nos3, Grin2b, Sesn1, Tm4sf5, Glra2, Gldc, Nos2, Cps1
